Organism: Homo sapiens
Source: miEAA, GO Annotations indirect mature

microRNAs (216):
hsa-let-7b-5p hsa-let-7f-2-3p hsa-miR-1-3p hsa-miR-101-3p hsa-miR-106a-5p hsa-miR-106b-5p hsa-miR-1180-3p hsa-miR-1185-1-3p hsa-miR-1185-2-3p hsa-miR-1200 hsa-miR-124-3p hsa-miR-1253 hsa-miR-1276 hsa-miR-128-1-5p hsa-miR-128-2-5p hsa-miR-1305 hsa-miR-130a-3p hsa-miR-130b-3p hsa-miR-137-3p hsa-miR-142-5p hsa-miR-143-3p hsa-miR-145-5p hsa-miR-147a hsa-miR-17-5p hsa-miR-181c-5p
hsa-miR-181d-3p hsa-miR-1827 hsa-miR-183-3p hsa-miR-18a-5p hsa-miR-1909-3p hsa-miR-190a-3p hsa-miR-1910-3p hsa-miR-192-3p hsa-miR-196a-5p hsa-miR-196b-5p hsa-miR-1976 hsa-miR-199a-5p hsa-miR-199b-5p hsa-miR-19a-3p hsa-miR-19b-3p hsa-miR-200c-3p hsa-miR-202-5p hsa-miR-204-5p hsa-miR-205-5p hsa-miR-20a-5p hsa-miR-20b-5p hsa-miR-21-5p hsa-miR-211-5p hsa-miR-214-3p hsa-miR-216a-5p
hsa-miR-221-5p hsa-miR-223-5p hsa-miR-224-5p hsa-miR-23b-5p hsa-miR-24-3p hsa-miR-2682-5p hsa-miR-26a-5p hsa-miR-26b-5p hsa-miR-297 hsa-miR-29a-3p hsa-miR-29b-3p hsa-miR-29c-3p hsa-miR-301a-3p hsa-miR-301b-3p hsa-miR-302b-3p hsa-miR-302d-3p hsa-miR-3065-5p hsa-miR-30a-3p hsa-miR-30b-5p hsa-miR-30d-3p hsa-miR-30e-3p hsa-miR-3144-5p hsa-miR-3175 hsa-miR-3189-5p hsa-miR-3191-3p
hsa-miR-3200-5p hsa-miR-329-3p hsa-miR-331-3p hsa-miR-335-5p hsa-miR-338-5p hsa-miR-33a-3p hsa-miR-34a-5p hsa-miR-34b-3p hsa-miR-34b-5p hsa-miR-34c-5p hsa-miR-3609 hsa-miR-3613-3p hsa-miR-362-3p hsa-miR-3666 hsa-miR-3679-3p hsa-miR-370-3p hsa-miR-372-3p hsa-miR-373-3p hsa-miR-375-3p hsa-miR-3924 hsa-miR-3941 hsa-miR-3978 hsa-miR-409-3p hsa-miR-410-3p hsa-miR-4276
hsa-miR-4282 hsa-miR-4292 hsa-miR-4295 hsa-miR-4302 hsa-miR-4316 hsa-miR-4324 hsa-miR-4438 hsa-miR-4446-5p hsa-miR-4480 hsa-miR-449a hsa-miR-449b-5p hsa-miR-449c-5p hsa-miR-454-3p hsa-miR-4632-3p hsa-miR-4649-3p hsa-miR-4652-5p hsa-miR-4667-5p hsa-miR-4698 hsa-miR-4700-5p hsa-miR-4723-5p hsa-miR-4732-5p hsa-miR-4789-3p hsa-miR-4796-3p hsa-miR-484 hsa-miR-488-3p
hsa-miR-495-3p hsa-miR-5003-3p hsa-miR-5011-5p hsa-miR-505-3p hsa-miR-511-3p hsa-miR-515-5p hsa-miR-519a-3p hsa-miR-519b-3p hsa-miR-519c-3p hsa-miR-519d-3p hsa-miR-519e-5p hsa-miR-520a-3p hsa-miR-524-5p hsa-miR-526b-3p hsa-miR-544b hsa-miR-545-3p hsa-miR-548ah-5p hsa-miR-548az-5p hsa-miR-548c-3p hsa-miR-548t-5p hsa-miR-548u hsa-miR-551b-5p hsa-miR-558 hsa-miR-5590-3p hsa-miR-567
hsa-miR-5688 hsa-miR-5698 hsa-miR-570-3p hsa-miR-574-5p hsa-miR-582-5p hsa-miR-590-5p hsa-miR-595 hsa-miR-603 hsa-miR-606 hsa-miR-607 hsa-miR-610 hsa-miR-6132 hsa-miR-630 hsa-miR-6499-5p hsa-miR-6511a-5p hsa-miR-655-3p hsa-miR-6722-3p hsa-miR-6731-5p hsa-miR-6733-3p hsa-miR-6758-3p hsa-miR-6758-5p hsa-miR-6770-5p hsa-miR-6777-3p hsa-miR-6781-5p hsa-miR-6791-5p
hsa-miR-6795-5p hsa-miR-6801-3p hsa-miR-6806-5p hsa-miR-6808-5p hsa-miR-6810-3p hsa-miR-6810-5p hsa-miR-6818-5p hsa-miR-6826-3p hsa-miR-6832-5p hsa-miR-6836-5p hsa-miR-6843-3p hsa-miR-6845-3p hsa-miR-6848-3p hsa-miR-6852-5p hsa-miR-6856-5p hsa-miR-6867-5p hsa-miR-6870-5p hsa-miR-6887-5p hsa-miR-6893-5p hsa-miR-6895-3p hsa-miR-7-1-3p hsa-miR-7-2-3p hsa-miR-7111-5p hsa-miR-7151-3p hsa-miR-7159-5p
hsa-miR-7161-5p hsa-miR-7162-3p hsa-miR-744-5p hsa-miR-767-5p hsa-miR-7849-3p hsa-miR-8063 hsa-miR-8073 hsa-miR-8085 hsa-miR-8089 hsa-miR-8485 hsa-miR-885-5p hsa-miR-9-5p hsa-miR-92a-3p hsa-miR-93-5p hsa-miR-940 hsa-miR-98-5p

microRNA set: aorta morphogenesis (GO:0035909)
